Phenotype: Elevated urinary formiminoglutamic acid level
Species: Homo sapiens
Database: Human Phenotype Ontology gene annotations
Description: The concentration of formiminoglutamic acid in the urine, normalized for urine concentration, is above the upper limit of normal.
Identifier: HP:0034742
Synonyms: Formiminoglutamic acid high in urine
Parent terms: is a Elevated urinary dicarboxylic acid level

Genes with this phenotype in their diseases (1):
- FTCD (formimidoyltransferase cyclodeaminase): formiminoglutamic aciduria (OMIM:229100)
